Organism: Caenorhabditis elegans
Source: WormBase development annotations

Genes expressed at this stage: WBPaper00040986 (56):
- alr-1 (Homeobox ARX homolog alr-1)
- ama-1 (DNA-directed RNA polymerase II subunit RPB1)
- attf-4 (AT hook-containing protein attf-4)
- C25D7.10 (TPT domain-containing protein)
- C50F7.5 (Basic proline-rich protein)
- cdc-5L (Cell division cycle 5-like protein)
- ceh-16 (Homeobox protein engrailed-like ceh-16)
- ceh-21 (Homeobox protein ceh-21)
- ceh-41 (Homeobox domain-containing protein)
- ceh-43 (Homeobox domain-containing protein;Homeobox protein ceh-43)
- ceh-6 (Homeobox protein ceh-6)
- cep-1 (Transcription factor cep-1)
- cnd-1 (Neurogenic differentiation factor 1)
- dhhc-10 (Palmitoyltransferase)
- die-1 (C2H2-type domain-containing protein)
- dsl-1 (Delta-like protein dsl-1)
- egl-27 (Egg-laying defective protein 27;GATA-type domain-containing protein)
- egl-5 (Homeobox protein egl-5)
- elt-1 (GATA-type domain-containing protein;Transcription factor elt-1)
- elt-6 (Transcription factor elt-6)
- eor-1 (C2H2-type domain-containing protein;Zinc finger protein)
- F21D5.9 (C2H2-type domain-containing protein)
- fkh-4 (Forkhead box protein fkh-4)
- gadr-1 (pseudo)
- ges-1 (Gut esterase 1)
- glp-1 (glp-1/Notch intracellular domain)
- lin-26 (Transcription factor lin-26)
- lin-39 (Homeobox protein lin-39)
- lsy-27 (Zinc finger protein lsy-27)
- mab-5 (Homeobox protein mab-5)
- madf-10 (MADF domain-containing protein)
- mnm-2 (Zinc finger protein mnm-2)
- moe-3 (CCCH-type zinc finger protein moe-3)
- myrf-2 (Myelin regulatory factor homolog 2, N-terminal)
- nfyb-1 (Nuclear transcription factor Y subunit nfyb-1)
- nhr-171 (Nuclear receptor domain-containing protein)
- nhr-23 (Nuclear hormone receptor family member nhr-23)
- nhr-25 (Nuclear hormone receptor family member nhr-25)
- nhr-49 (NR LBD domain-containing protein;Nuclear hormone receptor family member nhr-49)
- nhr-68 (NR LBD domain-containing protein;Nuclear hormone receptor family member nhr-68)
- nhr-69 (Nuclear hormone receptor family member nhr-69)
- pal-1 (Homeobox protein pal-1)
- pgp-3 (Multidrug resistance protein pgp-3)
- pha-4 (Defective pharyngeal development protein 4)
- R144.3 (C2H2-type domain-containing protein)
- rad-54.L2 (Helicase ARIP4;Helicase ATP-binding domain-containing protein)
- rbm-26 (C3H1-type domain-containing protein;RRM domain-containing protein)
- saeg-2 (Suppressor of activated egl-4 protein 2)
- sdz-28 (BTB domain-containing protein)
- sup-37 (C2H2-type domain-containing protein)
- swsn-7 (ARID domain-containing protein;SWI/SNF chromatin remodeling complex subunit swsn-7)
- tbx-8 (T-box transcription factor tbx-8)
- tps-2 (Alpha,alpha-trehalose-phosphate synthase;Trehalose-6-phosphate phosphatase C-terminal domain-containing protein)
- ttx-3 (LIM/homeobox protein ttx-3)
- unc-130 (Forkhead box protein unc-130)
- zip-8 (bZIP transcription factor 8)

Life stage: 414 min post first-cleavage Ce
The time period encompassing the 414th minute post first cleavage at 20 Centigrade with respect to Sulston's lineage tree.
Identifier: WBls:0000525
Parent terms: is a occurrent; is a C. elegans life stage occurring during comma embryo; part of comma embryo Ce
